Organism: Rattus norvegicus
Source: Gene Ontology annotations
Aspect: biological process
Evidence codes: IEA electronic annotation; IMP mutant phenotype; ISO sequence orthology; ISS sequence or structural similarity

Genes annotated directly (5):
- Mir98 (microRNA 98): acts upstream of, ISO | acts upstream of or within, ISO | involved in, ISO
- Foxp3 (forkhead box P3): acts upstream of or within, ISO | involved in, ISO
- Btk (Bruton tyrosine kinase): involved in, IMP PMID:28352114
- Jak3 (Janus kinase 3): involved in, ISS; ISO
- Tnfrsf21 (TNF receptor superfamily member 21): involved in, ISS; IEA; ISO

Genes annotated directly: involved in, ISO (9):
- Ager (advanced glycosylation end product-specific receptor)
- Cd274 (CD274 molecule)
- Cd84 (CD84 molecule)
- Dll1 (delta like canonical Notch ligand 1)
- Il23r (interleukin 23 receptor)
- Lilrb4 (leukocyte immunoglobulin like receptor B4)
- Pdcd1lg2 (programmed cell death 1 ligand 2)
- Tyrobp (transmembrane immune signaling adaptor Tyrobp)
- Vsir (V-set immunoregulatory receptor)

Genes annotated directly: acts upstream of or within, ISO (4):
Epx Fcgr2b Ido1 Prg2

Genes annotated directly: involved in, IEA; ISO (4):
Il12b, Il23a, Thbs1, Trib2

Genes annotated directly: acts upstream of, ISO | involved in, ISO (6):
- Mir106a (microRNA 106a)
- Mir17 (microRNA 17)
- Mir194-1 (microRNA 194-1)
- Mir194-2 (microRNA 194-2)
- Mirlet7c-1 (microRNA let-7c)
- Mirlet7c-2 (microRNA let-7a-3)

GO term: negative regulation of interleukin-10 production
Any process that stops, prevents, or reduces the frequency, rate, or extent of interleukin-10 production.
Identifier: GO:0032693
Synonyms: down regulation of interleukin-10 production; down-regulation of interleukin-10 production; downregulation of interleukin-10 production; negative regulation of IL-10 production
Parent terms: is a negative regulation of cytokine production; is a regulation of interleukin-10 production
Regulates: negatively regulates interleukin-10 production
